TAR DNA binding protein 43 (TARDBP)
Therapeutic Target Database, clinical trial target

Gene: TARDBP
Synonyms: TDP43; TDP-43; TAR DNA-binding protein 43
Function: RNA-binding protein that is involved in various steps of RNA biogenesis and processing. Preferentially binds, via its two RNA recognition motifs RRM1 and RRM2, to GU-repeats on RNA molecules predominantly localized within long introns and in the 3'UTR of mRNAs. In turn, regulates the splicing of many non-coding and protein-coding RNAs including proteins involved in neuronal survival, as well as mRNAs that encode proteins relevant for neurodegenerative diseases. Plays a role in maintaining mitochondrial homeostasis by regulating the processing of mitochondrial transcripts. Regulates also mRNA stability by recruiting CNOT7/CAF1 deadenylase on mRNA 3'UTR leading to poly(A) tail deadenylation and thus shortening. In response to oxidative insult, associates with stalled ribosomes localized to stress granules (SGs) and contributes to cell survival. Participates also in the normal skeletal muscle formation and regeneration, forming cytoplasmic myo-granules and binding mRNAs that encode sarcomeric proteins. Plays a role in the maintenance of the circadian clock periodicity via stabilization of the CRY1 and CRY2 proteins in a FBXL3-dependent manner.

Drugs by highest clinical status
Phase 3: LMT-X (inhibitor)
Phase 1: PP-007
